DSTYK (dual serine/threonine and tyrosine protein kinase)
Homo sapiens, KEA3, prePPI library

Content: binding partners predicted by PrePPI

Interacting proteins (149):
- PLK2 (polo like kinase 2)
- BMPR2 (bone morphogenetic protein receptor type 2)
- CDC42BPB (CDC42 binding protein kinase beta)
- DAPK1 (death associated protein kinase 1)
- CAMK2A (calcium/calmodulin dependent protein kinase II alpha)
- DAPK2 (death associated protein kinase 2)
- HIPK1 (homeodomain interacting protein kinase 1)
- DDT (D-dopachrome tautomerase)
- TBCK (TBC1 domain containing kinase)
- MAPK9 (mitogen-activated protein kinase 9)
- DCAF15 (DDB1 and CUL4 associated factor 15)
- HSPE1 (heat shock protein family E (Hsp10) member 1)
- TAOK2 (TAO kinase 2)
- PRKCZ (protein kinase C zeta)
- MAP3K2 (mitogen-activated protein kinase kinase kinase 2)
- TEX14 (testis expressed 14, intercellular bridge forming factor)
- UBE2K (ubiquitin conjugating enzyme E2 K)
- KALRN (kalirin RhoGEF kinase)
- NRBP1 (nuclear receptor binding protein 1)
- RSF1 (remodeling and spacing factor 1)
- CAMK2G (calcium/calmodulin dependent protein kinase II gamma)
- CLK3 (CDC like kinase 3)
- LATS2 (large tumor suppressor kinase 2)
- STK38 (serine/threonine kinase 38)
- CCNI (cyclin I)
- CEP170 (centrosomal protein 170)
- MAST3 (microtubule associated serine/threonine kinase 3)
- MAP3K10 (mitogen-activated protein kinase kinase kinase 10)
- CDK13 (cyclin dependent kinase 13)
- PRKCE (protein kinase C epsilon)
- TESK1 (testis associated actin remodelling kinase 1)
- CCNL2 (cyclin L2)
- PIK3R4 (phosphoinositide-3-kinase regulatory subunit 4)
- MAP3K3 (mitogen-activated protein kinase kinase kinase 3)
- DDR2 (discoidin domain receptor tyrosine kinase 2)
- NEK4 (NIMA related kinase 4)
- MAP4K4 (mitogen-activated protein kinase kinase kinase kinase 4)
- LTK (leukocyte receptor tyrosine kinase)
- PRKD2 (protein kinase D2)
- PRKACB (protein kinase cAMP-activated catalytic subunit beta)
- SIK1 (salt inducible kinase 1)
- TESK2 (testis associated actin remodelling kinase 2)
- PRKD3 (protein kinase D3)
- PDPK1 (3-phosphoinositide dependent protein kinase 1)
- PRKAR2A (protein kinase cAMP-dependent type II regulatory subunit alpha)
- MAST2 (microtubule associated serine/threonine kinase 2)
- AAK1 (AP2 associated kinase 1)
- SIK3 (SIK family kinase 3)
- ACVR1C (activin A receptor type 1C)
- PRKG2 (protein kinase cGMP-dependent 2)
- KIDINS220 (kinase D interacting substrate 220)
- CSNK2A1 (casein kinase 2 alpha 1)
- MAD2L1 (mitotic arrest deficient 2 like 1)
- IKBKE (inhibitor of nuclear factor kappa B kinase subunit epsilon)
- ROCK2 (Rho associated coiled-coil containing protein kinase 2)
- MAP3K5 (mitogen-activated protein kinase kinase kinase 5)
- TRIO (trio Rho guanine nucleotide exchange factor)
- GSK3B (glycogen synthase kinase 3 beta)
- HIPK3 (homeodomain interacting protein kinase 3)
- LSM12 (LSM12 homolog)
- B3GNT3 (UDP-GlcNAc:betaGal beta-1,3-N-acetylglucosaminyltransferase 3)
- TLK2 (tousled like kinase 2)
- DAPK3 (death associated protein kinase 3)
- EPHA10 (EPH receptor A10)
- ANKS1A (ankyrin repeat and sterile alpha motif domain containing 1A)
- MAP3K20 (mitogen-activated protein kinase kinase kinase 20)
- MAP3K21 (mitogen-activated protein kinase kinase kinase 21)
- ACVR1 (activin A receptor type 1)
- MAPKAPK5 (MAPK activated protein kinase 5)
- MAPKAPK2 (MAPK activated protein kinase 2)
- HIPK2 (homeodomain interacting protein kinase 2)
- PSMB1 (proteasome 20S subunit beta 1)
- PLK4 (polo like kinase 4)
- NEK9 (NIMA related kinase 9)
- CAMKK2 (calcium/calmodulin dependent protein kinase kinase 2)
- AKT3 (AKT serine/threonine kinase 3)
- IRAK4 (interleukin 1 receptor associated kinase 4)
- MAP2K5 (mitogen-activated protein kinase kinase 5)
- UHMK1 (U2AF homology motif kinase 1)
- RAB14 (RAB14, member RAS oncogene family)
- TAOK3 (TAO kinase 3)
- PRKCD (protein kinase C delta)
- PRKCB (protein kinase C beta)
- CDK11B (cyclin dependent kinase 11B)
- CDC42BPA (CDC42 binding protein kinase alpha)
- CDC42BPG (CDC42 binding protein kinase gamma)
- ARHGAP25 (Rho GTPase activating protein 25)
- SLK (STE20 like kinase)
- CDK14 (cyclin dependent kinase 14)
- CLTC (clathrin heavy chain)
- PRP4K (pre-mRNA processing factor kinase PRP4K)
- CLK4 (CDC like kinase 4)
- ULK1 (unc-51 like autophagy activating kinase 1)
- PRKAB2 (protein kinase AMP-activated non-catalytic subunit beta 2)
- MAST4 (microtubule associated serine/threonine kinase family member 4)
- DYRK1A (dual specificity tyrosine phosphorylation regulated kinase 1A)
- MAP3K7 (mitogen-activated protein kinase kinase kinase 7)
- CAMK2B (calcium/calmodulin dependent protein kinase II beta)
- VRK3 (VRK serine/threonine kinase 3)
- ANKRD17 (ankyrin repeat domain 17)
- RPS9 (ribosomal protein S9)
- AKT1 (AKT serine/threonine kinase 1)
- KSR1 (kinase suppressor of ras 1)
- ATP5PB (ATP synthase peripheral stalk-membrane subunit b)
- TAOK1 (TAO kinase 1)
- MAP3K12 (mitogen-activated protein kinase kinase kinase 12)
- MAP3K1 (mitogen-activated protein kinase kinase kinase 1)
- NLK (nemo like kinase)
- PAK1 (p21 (RAC1) activated kinase 1)
- MAPK6 (mitogen-activated protein kinase 6)
- SRPK2 (SRSF protein kinase 2)
- PRKAB1 (protein kinase AMP-activated non-catalytic subunit beta 1)
- RPS6KA6 (ribosomal protein S6 kinase A6)
- GNB4 (G protein subunit beta 4)
- ROCK1 (Rho associated coiled-coil containing protein kinase 1)
- MAP3K11 (mitogen-activated protein kinase kinase kinase 11)
- TGFBR1 (transforming growth factor beta receptor 1)
- PRKCA (protein kinase C alpha)
- MTPN (myotrophin)
- PDGFRA (platelet derived growth factor receptor alpha)
- ROR1 (ROR family WNT receptor 1)
- LMTK1 (lemur tail kinase 1)
- MAP4K3 (mitogen-activated protein kinase kinase kinase kinase 3)
- GARRE1 (granule associated Rac and RHOG effector 1)
- ABL2 (ABL proto-oncogene 2, non-receptor tyrosine kinase)
- SGK3 (serum/glucocorticoid regulated kinase family member 3)
- TTBK2 (tau tubulin kinase 2)
- PRKCH (protein kinase C eta)
- PAK3 (p21 (RAC1) activated kinase 3)
- ULK2 (unc-51 like autophagy activating kinase 2)
- ZFYVE9 (zinc finger FYVE-type containing 9)
- NUAK1 (NUAK family kinase 1)
- GNB1 (G protein subunit beta 1)
- CSNK2A3 (casein kinase 2 alpha 3)
- RAF1 (Raf-1 proto-oncogene, serine/threonine kinase)
- CSNK1D (casein kinase 1 delta)
- PSMB3 (proteasome 20S subunit beta 3)
- CLK2 (CDC like kinase 2)
- IRAK1 (interleukin 1 receptor associated kinase 1)
- LRRK1 (leucine rich repeat kinase 1)
- HTATSF1 (HIV-1 Tat specific factor 1)
- RAB5C (RAB5C, member RAS oncogene family)
- PRKAR1B (protein kinase cAMP-dependent type I regulatory subunit beta)
- CTDSP1 (CTD small phosphatase 1)
- JAK1 (Janus kinase 1)
- SNRK (SNF related kinase)
- NOTCH2 (notch receptor 2)
- PRKAR2B (protein kinase cAMP-dependent type II regulatory subunit beta)
- RPS6KC1 (ribosomal protein S6 kinase C1)
